Organism: Canis lupus familiaris
Source: Gene Ontology annotations
Aspect: molecular function
Evidence codes: IBA biological aspect of ancestor; IEA electronic annotation

Genes annotated directly (1):
- LDHD (lactate dehydrogenase D): enables, IBA; IEA

GO term: D-lactate dehydrogenase (cytochrome) activity
Catalysis of the reaction: (R)-lactate + 2 [Fe(III)cytochrome c] = 2 [Fe(II)cytochrome c] + 2 H+ + pyruvate.
Identifier: GO:0004458
Synonyms: (R)-lactate:ferricytochrome-c 2-oxidoreductase activity
Parent terms: is a oxidoreductase activity, acting on the CH-OH group of donors, cytochrome as acceptor; is a D-lactate dehydrogenase activity
